Organism: Homo sapiens
Source: ChEA3 tissue library, colon
Content: genes co-expressed with the factor in samples of this tissue

Co-expressed genes (300):
COL6A2 EMILIN1 RBPMS SPARCL1 TNS2 IRAG1 ANGPTL2 NDN AEBP1 ITGA7 ADAM33 LIMS2 ACTA2 RASL12 DMPK COL6A1 KANK2 GUCY1B1 MGP SPEG OLFML2A SSC5D PDLIM3 TGFB1I1 ISLR
AOC3 COL15A1 COL16A1 MEIS1 SMTN MXRA8 MRGPRF HAND2 PDGFRB PRIMA1 CSRP1 MYL9 PLPP7 CPXM2 CACNA1H GAS1 DPYSL3 TNC ADCY5 ARHGEF17 ASB2 HSPB6 PDZRN3 SOD3 TNS1
COL5A1 TAGLN KIAA1755 DTX3 ZBTB4 ZCCHC24 COL5A3 ATP1A2 PRELP DPT DAAM2 CACNA1C SMYD1 ADGRA2 C1QTNF1 STON1 STARD13 TPM2 COL5A2 BOC GNAO1 COL6A3 TSHZ3 HSPB8 PTPRM
JPH2 ARMCX1 SPART HTRA3 SERPINF1 MYOCD ACTG2 HTRA1 PDLIM7 NKX2-3 PGM5 DCHS1 TWIST2 TACR2 DENND2B C1R PARVA NNMT KCNMA1 NPTX1 JAM3 RAB34 CNN1 MSRB3 AQP1
LMOD1 LGI4 ATP2B4 C1QTNF5 RBPMS2 TEAD3 ADAMTS2 SGCE DDR2 ZEB1 MASP1 PDLIM4 NFASC SHISAL1 KCNH2 PODN CLMP AVPR1A KLF9 PTGIS DPY19L2 EFEMP2 DCN NOTCH4 PLTP
FXYD6 GPC6 MAB21L2 IGFBP4 DIXDC1 SDC2 GPR17 ADAMTS1 POPDC2 ROR2 FAM167B HLF SORBS1 CSPG4 TCEAL3 CACNA2D1 ILK NPR1 ADAMTS9 EML1 PRKG1 PNMA8B PPP1R12B ASPN PALLD
ZSCAN18 HSPB7 FHL1 CAVIN3 RHOB ARHGAP6 CEBPD FERMT2 EDNRA EVC ZBTB47 CLIP3 C1S COL3A1 C11orf96 ACKR1 TMEM200B DNAJB5 PDZRN4 C1QTNF7 FNDC1 RERG CASQ2 FAT4 COL18A1
TMEM35A PEG3 ZNF853 CRELD1 LRIG1 CLDN5 ADAMTS10 SLC22A17 SPRY1 ZNF358 RNF150 SVIL LMO3 CNR1 NOTCH3 C14orf132 ITIH5 FBLN5 CYGB PLA2G5 POPDC1 PLXNB3 TNFSF12 HSPB2 ZNF25
ACACB MICU3 DAPK3 CHRDL2 SERPING1 ANK2 PPP1R1A PCDHB15 TAMALIN CRTAP MAP3K6 TMOD1 SRF FLNC TNXB COL14A1 MYLK CX3CL1 EVA1B LDLRAD2 CCDC69 TSPYL5 EFS PDGFRA MTMR9LP
SLC26A10P GPX3 TSPAN11 KLHDC8B HSPA12B FBXO32 AKT3 SULF1 CHRDL1 IGFBP7 PBX3 DSTN SEMA4C BNC2 GUCY1A1 ITGA1 PTGER3 SGCA PCDHGC3 CFH ZBTB16 PER1 HLX LAMA2 SORBS2
SETBP1 C4A RAPGEF3 RAB9B REEP1 PNCK GABBR1 CYYR1 MXRA7 SAMD4A CRYAB SNX21 SLIT3 ECM2 AMOTL1 TGFBR3 VWA1 BEX4 NXPH3 THBS2 SELENOW MPDZ FIBIN MRC2 MYH11
CAB39L TMEM8B TPM1 DZIP1 AGTR1 DES DEPP1 MMP2 LHFPL6 HEYL CALCOCO1 ANGPTL1 FGFR1 NFIX PRICKLE2 JAZF1 SLC12A4 FSTL1 JCAD MAMDC2 MMP14 CLEC11A RUSC2 DCLK2 PLVAP

Transcription factor: NFATC4 (nuclear factor of activated T cells 4)
